Ninhydrin
Homo sapiens, Probes & Drugs

Targets (13):
- CASP1 (caspase 1): biochemical pActivity 4.4
- L3MBTL1 (L3MBTL histone methyl-lysine binding protein 1): biochemical pActivity 4.8
- EHMT2 (euchromatic histone lysine methyltransferase 2): biochemical pActivity 4.27
- ALOX12 (arachidonate 12-lipoxygenase, 12S type): biochemical pActivity 4.6
- CA2 (carbonic anhydrase 2): biochemical pActivity 4.64
- CA7 (carbonic anhydrase 7): biochemical pActivity 7.13
- CA1 (carbonic anhydrase 1): biochemical pActivity 5.27
- MAPK1 (mitogen-activated protein kinase 1): biochemical pActivity 4.4
- ALDH1A1 (aldehyde dehydrogenase 1 family member A1): biochemical pActivity 5.92
- TSHR (thyroid stimulating hormone receptor): biochemical pActivity 6.2
- BACE1 (beta-secretase 1): cellular pActivity 3.11
- RECQL (RecQ like helicase): biochemical pActivity 4.5
- CA9 (carbonic anhydrase 9): biochemical pActivity 5.62
